Organism: Homo sapiens
Source: miEAA, NPInter precursor

microRNAs (1):
- hsa-mir-4641

microRNA set: circC3P1
